Organism: Macaca mulatta
Source: Gene Ontology annotations
Aspect: cellular component
Evidence codes: IEA electronic annotation

Genes annotated directly (1):
- MPC2: part of, IEA

GO term: mitochondrial pyruvate carrier complex
An inner mitochondrial protein carrier capable of transporting pyruvate into the mitochondrion.
Identifier: GO:7770001
Parent terms: is a inner mitochondrial membrane protein complex; is a transmembrane transporter complex
